GO term: olfactory learning
Species: Canis lupus familiaris
Database: Gene Ontology annotations
Description: Any process in an organism in which a relatively long-lasting adaptive behavioral change occurs in response to (repeated) exposure to an olfactory cue.
Identifier: GO:0008355
Parent terms: is a associative learning; is a olfactory behavior
Aspect: biological process
Evidence codes: IEA electronic annotation

Genes annotated directly (1):
- ADCY3 (adenylate cyclase 3): involved in, IEA
